Set: PMC10259508-jciinsight-8-166698-s009.pdf-10-DPF1 DPF1
Species: Homo sapiens
Database: Enrichr library Rummagene transcription factors
Study: PMC10259508
Set type: gene sets mined from supplementary tables of open-access papers
Resource: https://rummagene.com/

Genes (12):
UBE4A, DTX3, MAP3K1, DPF1, SCEL, RNF220, PHF14, RNF20, AMFR, MARCHF5, MTF2, RNF40
